Relations of Homo sapiens WDR45B in curated interaction databases, through Pathway Commons

WDR45B interacts with AHDC1 (BioGRID) [PMID 33961781]; AK4 (BioGRID) [PMID 26186194]; AKR1B1 (BioGRID) [PMID 33961781]; ANKRD39 (BioGRID) [PMID 33961781]; APOBEC3C (BioGRID) [PMID 33961781]; APP (BioGRID) [PMID 21832049]; ARRDC1 (IntAct/BioGRID) [PMID 26186194, 28514442, 33961781]; ASPRV1 (IntAct/BioGRID) [PMID 28514442, 33961781]; BMX (IntAct/BioGRID) [PMID 28514442, 33961781]; C17orf49 (BioGRID) [PMID 33961781]; C19orf25 (BioGRID) [PMID 33961781]; C5orf24 (IntAct/BioGRID) [PMID 28514442, 33961781]; CACNB3 (IntAct/BioGRID) [PMID 28514442, 33961781]; CCL15 (BioGRID) [PMID 33961781]; CNPY2 (IntAct/BioGRID) [PMID 28514442, 33961781]; CUX2 (BioGRID) [PMID 33961781]; DUSP13A (BioGRID) [PMID 27432908]; DUSP13B (BioGRID) [PMID 27432908]; EIF1AD (BioGRID) [PMID 33961781]; ELAVL1 (BioGRID) [PMID 19322201]; EVA1B (BioGRID) [PMID 33961781]; GABARAPL1 (IntAct) [PMID 20562859]; GAS2L1 (IntAct/BioGRID) [PMID 26186194, 28514442, 33961781]; HDGFL2 (BioGRID) [PMID 33961781]; HNRNPL (BioGRID) [PMID 28611215].
WDR45B interacts with ILVBL (BioGRID) [PMID 33961781]; JAK3 (IntAct/BioGRID) [PMID 32707033]; JUN (IntAct) [PMID 25609649]; KCNJ5 (IntAct/BioGRID) [PMID 28514442, 33961781]; KHDRBS2 (IntAct/BioGRID) [PMID 28514442, 33961781]; LAIR2 (BioGRID) [PMID 33961781]; LSS (BioGRID) [PMID 33961781]; MID1IP1 (BioGRID) [PMID 33961781]; MT1F (BioGRID) [PMID 33961781]; MTMR9 (BioGRID) [PMID 27432908]; NHERF1 (BioGRID) [PMID 33961781]; P2RX5 (IntAct/BioGRID) [PMID 28514442]; PLEKHA1 (IntAct/BioGRID) [PMID 28514442, 33961781]; PLEKHN1 (BioGRID) [PMID 33961781]; PLEKHO1 (IntAct/BioGRID) [PMID 28514442, 33961781]; PMF1 (BioGRID) [PMID 26186194, 33961781]; PML (IntAct/BioGRID) [PMID 28514442, 33961781]; POLE3 (BioGRID) [PMID 33961781]; RAB3A (BioGRID) [PMID 26186194]; RCN1 (IntAct/BioGRID) [PMID 26186194, 28514442, 33961781]; RNF181 (BioGRID) [PMID 33961781]; SARNP (IntAct/BioGRID) [PMID 28514442]; SCYL3 (BioGRID) [PMID 33961781]; SNX27 (BioGRID) [PMID 34315543]; SPA17 (BioGRID) [PMID 26186194].
WDR45B interacts with SPX (BioGRID) [PMID 33961781]; TFAP4 (IntAct/BioGRID) [PMID 28514442, 33961781]; TMEM263 (BioGRID) [PMID 33961781]; TNFRSF10D (BioGRID) [PMID 33961781]; TNIP2 (BioGRID) [PMID 27609421]; TRMT12 (BioGRID) [PMID 35831314]; TXNDC17 (BioGRID) [PMID 22939629]; TYMS (BioGRID) [PMID 22939629]; UBXN10 (BioGRID) [PMID 26389662]; UPP1 (BioGRID) [PMID 22939629]; UROD (BioGRID) [PMID 26186194]; VCY (BioGRID) [PMID 33961781]; VCY1B (BioGRID) [PMID 33961781].